# PMC9762333-ccr-21-3329 Supplementary Tables 1-3 supp1-3.docx-1-MYC MYC

Organism: Homo sapiens
Source: Enrichr library Rummagene transcription factors
Set type: gene sets mined from supplementary tables of open-access papers
Resource: https://rummagene.com/

Genes (30):
- MRTO4 (MRT4 homolog, ribosome maturation factor)
- NPM3 (nucleophosmin/nucleoplasmin 3)
- CCDC86 (coiled-coil domain containing 86)
- RPP40 (ribonuclease P/MRP subunit p40)
- RANBP1 (RAN binding protein 1)
- CCT7 (chaperonin containing TCP1 subunit 7)
- WDR4 (WDR4 tRNA N7-guanosine methyltransferase non-catalytic subunit)
- PAICS (phosphoribosylaminoimidazole carboxylase and phosphoribosylaminoimidazolesuccinocarboxamide synthase)
- IPO4 (importin 4)
- PA2G4 (proliferation-associated 2G4)
- PUS1 (pseudouridine synthase 1)
- EXOSC4 (exosome component 4)
- XPO5 (exportin 5)
- NOP16 (NOP16 nucleolar protein)
- NOP2 (NOP2 nucleolar protein)
- RRP9 (ribosomal RNA processing 9, U3 small nucleolar RNA binding protein)
- FARSA (phenylalanyl-tRNA synthetase subunit alpha)
- BOP1 (BOP1 ribosomal biogenesis factor)
- RRS1 (regulator of ribosome synthesis 1)
- TOP1MT (DNA topoisomerase I mitochondrial)
- DKC1 (dyskerin pseudouridine synthase 1)
- TOMM40 (translocase of outer mitochondrial membrane 40)
- CCT3 (chaperonin containing TCP1 subunit 3)
- WDR74 (WD repeat domain 74)
- BCL2L12 (BCL2 like 12)
- CDC25A (cell division cycle 25A)
- FASTKD4 (FASTK mitochondrial RNA regulator 4)
- NOP56 (NOP56 ribonucleoprotein)
- BYSL (bystin like)
- MRPL12 (mitochondrial ribosomal protein L12)

Study: PMC9762333
